# PMC10419760__F1

Organism: Homo sapiens
Source: Harmonizome dataset PFOCR Pathway Figure Associations 2024
Set type: pathway
Association: protein-pathway associations extracted from figures in published literature
Measurement: association by literature curation

TLR2 MyD88-dependent signaling pathway (Pathway Figure Optical Character Recognition, )

Genes (8):
- IRAK1 (interleukin 1 receptor associated kinase 1)
- IRAK4 (interleukin 1 receptor associated kinase 4)
- MYD88 (MYD88 innate immune signal transduction adaptor)
- TAB2 (TGF-beta activated kinase 1 (MAP3K7) binding protein 2)
- TAB3 (TGF-beta activated kinase 1 (MAP3K7) binding protein 3)
- TIRAP (TIR domain containing adaptor protein)
- TLR2 (toll like receptor 2)
- TRAF6 (TNF receptor associated factor 6)

Study: PMC10419760
Link: https://pfocr.wikipathways.org/figures/PMC10419760__F1.html
